tubulin binding
Schizosaccharomyces pombe, Gene Ontology annotations

Binding to monomeric or multimeric forms of tubulin, including microtubules.

Identifier: GO:0015631
Parent terms: is a cytoskeletal protein binding
Child terms with annotated genes: microtubule binding (38); alpha-tubulin binding (1); gamma-tubulin binding (5); beta-tubulin binding (2)
Aspect: molecular function
Evidence codes: IBA biological aspect of ancestor; IEA electronic annotation

Genes annotated directly (3):
- alp31 (tubulin-specific chaperone cofactor A Alp31): enables, IBA
- dis1 (TOG/XMAP215 microtubule plus end tracking polymerase Dis1): enables, IEA
- alp14 (microtubule polymerase alp14): enables, IEA

Further genes annotated to more specific terms (38):
- alp1 (tubulin-specific chaperone cofactor D Alp1)
- alp11 (tubulin-specific chaperone cofactor B)
- alp16 (gamma tubulin complex GCP6 subunit Alp16)
- alp21 (tubulin-specific chaperone cofactor E)
- alp4 (gamma tubulin complex GCP2 subunit Alp4)
- alp6 (gamma tubulin complex GCP3 subunit Alp6)
- alp7 (kinetochore-associated protein Alp7)
- ase1 (antiparallel microtubule cross-linking factor Ase1)
- cdc31 (centrin)
- cut7 (kinesin-5 family plus-end directed microtubule motor, bimC subfamily Cut7)
- dad1 (DASH complex subunit Dad1)
- dad3 (DASH complex subunit Dad3)
- dnm1 (dynamin-related GTPase Dnm1)
- gfh1 (gamma tubulin complex GCP4 subunit Gfh1)
- klp2 (kinesin-14 family minus-end directed microtubule motor Klp2)
- klp3 (kinesin-like protein Klp3)
- klp5 (kinesin-8 family plus-end directed microtubule motor Klp5)
- klp6 (kinesin-8 family plus-end directed microtubule motor Klp6)
- klp8 (kinesin-like protein Klp8)
- klp9 (kinesin-6 family microtubule motor protein Klp9)
- mal3 (microtubule-binding protein Mal3)
- mcp1 (protein mcp1)
- mmb1 (mitochondrial microtubule binder Mmb1)
- mod21 (gamma tubulin complex GCP5 subunit Mod21)
- msp1 (dynamin family GTPase Msp1)
- ndc80 (protein Ndc80)
- nsk1 (Clp1-interacting, microtubule plus-end binding Nsk1)
- nuf2 (protein Nuf2)
- peg1 (CLASP family microtubule-associated protein)
- pkl1 (kinesin-14 family minus-end directed microtubule motor Pkl1)
- ppc89 (protein Ppc89)
- spc24 (protein Spc24)
- spc25 (Ndc80 complex subunit Spc25)
- spc7 (outer kinetochore KNL network protein, KNL-1 family member, blinkin, Spc7)
- ssm4 (dynactin microtubule-binding subunit, p150-Glued Ssm4)
- tea2 (kinesin family plus-end directed microtubule motor Tea2)
- tip1 (CLIP170 family protein Tip1)
- vps1 (dynamin family protein Vps1)
